Gene list: MP_INCREASED_FETAL_CARDIOMYOCYTE_APOPTOSIS
Species: Mus musculus
Database: MSigDB 2026.2.Mm, Mammalian Phenotype Ontology
Description: increase in the number of fetal cardiomyocytes undergoing programmed cell death
Exact source: MP:0011392

Members (10):
- Actc1 (actin, alpha, cardiac muscle 1)
- Calcrl (calcitonin receptor-like)
- Casp8 (caspase 8)
- Hdac2 (histone deacetylase 2)
- Hexim1 (hexamethylene bis-acetamide inducible 1)
- Myh10 (myosin, heavy polypeptide 10, non-muscle)
- Nos3 (nitric oxide synthase 3, endothelial cell)
- Ppp2r5c (protein phosphatase 2, regulatory subunit B', gamma)
- Slc8a1 (solute carrier family 8 (sodium/calcium exchanger), member 1)
- Sptbn1 (spectrin beta, non-erythrocytic 1)
